# Abnormal Cartilage Development MP:0000164

Organism: Mus musculus
Source: Enrichr library MGI Mammalian Phenotype Level 4 2024
Set type: genes associated with a phenotype
Resource: http://www.informatics.jax.org/

Genes (52):
- Ccn3 (cellular communication network factor 3)
- Foxc1 (forkhead box C1)
- Hoxa2 (homeobox A2)
- Pth (parathyroid hormone)
- Bmper (BMP-binding endothelial regulator)
- Col2a1 (collagen, type II, alpha 1)
- Cnn1 (calponin 1)
- Atp6v1h (ATPase, H+ transporting, lysosomal V1 subunit H)
- Pkdcc (protein kinase domain containing, cytoplasmic)
- Tacc3 (transforming, acidic coiled-coil containing protein 3)
- Cacna1h (calcium channel, voltage-dependent, T type, alpha 1H subunit)
- Mmp14 (matrix metallopeptidase 14 (membrane-inserted))
- Ihh (Indian hedgehog)
- Med31 (mediator complex subunit 31)
- Lmx1b (LIM homeobox transcription factor 1 beta)
- Ddrgk1 (DDRGK domain containing 1)
- Kdm6b (KDM1 lysine (K)-specific demethylase 6B)
- Ccn2 (cellular communication network factor 2)
- Itga10 (integrin, alpha 10)
- Hapln1 (hyaluronan and proteoglycan link protein 1)
- Pkd1 (polycystin 1, transient receptor potential channel interacting)
- Papss2 (3'-phosphoadenosine 5'-phosphosulfate synthase 2)
- Enpp1 (ectonucleotide pyrophosphatase/phosphodiesterase 1)
- Bmp5 (bone morphogenetic protein 5)
- Shh (sonic hedgehog signaling molecule)
- Fgfr1 (fibroblast growth factor receptor 1)
- Sox9 (SRY (sex determining region Y)-box 9)
- Mia3 (MIA SH3 domain ER export factor 3)
- Nkx3-2 (NK3 homeobox 2)
- Bpnt2 (3'(2'), 5'-bisphosphate nucleotidase 2)
- Sec23a (SEC23 homolog A, COPII coat complex component)
- Smpd3 (sphingomyelin phosphodiesterase 3, neutral)
- G6pc1 (glucose-6-phosphatase catalytic subunit 1)
- Piga (phosphatidylinositol glycan anchor biosynthesis, class A)
- Col12a1 (collagen, type XII, alpha 1)
- Igf2 (insulin-like growth factor 2)
- Ror2 (receptor tyrosine kinase-like orphan receptor 2)
- Adamtsl2 (ADAMTS-like 2)
- Bmpr1b (bone morphogenetic protein receptor, type 1B)
- Mir140 (microRNA 140)
- Mmp13 (matrix metallopeptidase 13)
- Gdf5 (growth differentiation factor 5)
- Tgfbr1 (transforming growth factor, beta receptor I)
- Nabp2 (nucleic acid binding protein 2)
- Cbs (cystathionine beta-synthase)
- Hspg2 (perlecan (heparan sulfate proteoglycan 2))
- Pthlh (parathyroid hormone-like peptide)
- Runx2 (runt related transcription factor 2)
- Fgf9 (fibroblast growth factor 9)
- Pex7 (peroxisomal biogenesis factor 7)
- Acan (aggrecan)
- Hhat (hedgehog acyltransferase)
